MP:0001786 skin edema
Mus musculus, Enrichr library MGI Mammalian Phenotype 2017

Set type: genes associated with a phenotype

Genes (45):
- Angpt2 (angiopoietin 2)
- Ate1 (arginyltransferase 1)
- Clec1b (C-type lectin domain family 1, member b)
- Dnm1l (dynamin 1-like)
- Dsg4 (desmoglein 4)
- Fasl (Fas ligand)
- Flvcr1 (feline leukemia virus subgroup C cellular receptor 1)
- Gli3 (GLI-Kruppel family member GLI3)
- Gnas (GNAS complex locus)
- Gnasas1 (GNAS antisense RNA 1)
- Gorab (golgin, RAB6-interacting)
- Jmjd6 (jumonji domain containing 6)
- Kat6a (K(lysine) acetyltransferase 6A)
- Kmt2a (lysine (K)-specific methyltransferase 2A)
- Tbx1 (T-box 1)
- Lpar4 (lysophosphatidic acid receptor 4)
- Mecom (MDS1 and EVI1 complex locus)
- Mir126a (microRNA 126a)
- Mme (membrane metallo endopeptidase)
- Morf4l1 (mortality factor 4 like 1)
- Neu1 (neuraminidase 1)
- Nfkbiz (nuclear factor of kappa light polypeptide gene enhancer in B cells inhibitor, zeta)
- Notch2 (notch 2)
- Pak1ip1 (PAK1 interacting protein 1)
- Pbx1 (pre B cell leukemia homeobox 1)
- Pdgfb (platelet derived growth factor subunit B)
- Plvap (plasmalemma vesicle associated protein)
- Ppp1r13b (protein phosphatase 1, regulatory subunit 13B)
- Pkd1 (polycystin 1, transient receptor potential channel interacting)
- Psen1 (presenilin 1)
- Rb1 (RB transcriptional corepressor 1)
- Relb (Relb proto-oncogene, NFKB subunit)
- Runx1 (runt related transcription factor 1)
- Rxra (retinoid X receptor alpha)
- Ryr1 (ryanodine receptor 1, skeletal muscle)
- Sc5d (sterol-C5-desaturase)
- Sharpin (SHANK-associated RH domain interacting protein)
- Smad7 (SMAD family member 7)
- Sos1 (SOS Ras/Rac guanine nucleotide exchange factor 1)
- Sox18 (SRY (sex determining region Y)-box 18)
- Tal1 (T cell acute lymphocytic leukemia 1)
- Tbk1 (TANK-binding kinase 1)
- Tie1 (tyrosine kinase with immunoglobulin-like and EGF-like domains 1)
- Xpa (xeroderma pigmentosum, complementation group A)
- Zfpm2 (zinc finger protein, multitype 2)
